Helicobacter pylori G27: curated Gene Ontology annotations
Source: UniProt-GOA
Evidence codes: EXP inferred from experiment; IDA direct assay; IEP expression pattern; IMP mutant phenotype; IPI physical interaction

protein-DNA complex (cellular component, GO:0032993)
- HPG27_401 (Ferric uptake regulation protein): part of, IPI with RefSeq:NC_011333.1 PMID:24322295; part of, IPI with RefSeq:NC_011333.1 PMID:11466300; part of, IPI with RefSeq:NC_011333.1 PMID:11886560
- HPG27_1286 (Putative nickel-responsive regulator): part of, IPI with RefSeq:NC_011333.1 PMID:16267295

cellular response to iron ion (biological process, GO:0071281)
- HPG27_1499 (Fe/B12 periplasmic-binding domain-containing protein): involved in, IEP PMID:11466300
- HPG27_1008 (Superoxide dismutase): involved in, EXP PMID:19399190
- HPG27_548 (4Fe-4S ferredoxin-type domain-containing protein): involved in, EXP PMID:23002221; involved in, IEP PMID:23002221
- HPG27_615 (Ferritin): involved in, IEP PMID:11886560; involved in, IDA PMID:11886560
- HPG27_830 (Iron-regulated outer membrane protein): involved in, IEP PMID:11466300
- HPG27_401: involved in, IEP PMID:12421315; involved in, IEP PMID:14622419

negative regulation of DNA-templated transcription (biological process, GO:0045892)
- HPG27_401: involved in, EXP PMID:19399190; involved in, IEP PMID:11466300; involved in, IEP PMID:11886560
- HPG27_1286: involved in, IEP PMID:16267295

positive regulation of DNA-templated transcription (biological process, GO:0045893)
- HPG27_401: involved in, EXP PMID:23002221; involved in, IEP PMID:12421315; involved in, IEP PMID:23002221

regulation of DNA-templated transcription (biological process, GO:0006355)
- HPG27_401: involved in, IEP PMID:14622419

DNA-binding transcription activator activity (molecular function, GO:0001216)
- HPG27_401: enables, IPI with RefSeq:NC_011333.1 PMID:12421315; enables, IDA PMID:23002221; enables, IMP PMID:12421315

DNA-binding transcription repressor activity (molecular function, GO:0001217)
- HPG27_401: enables, IPI with RefSeq:NC_011333.1 PMID:24322295; enables, IPI with RefSeq:NC_011333.1 PMID:11466300; enables, IPI with RefSeq:NC_011333.1 PMID:11886560
- HPG27_1286: enables, IPI with RefSeq:NC_011333.1 PMID:16267295

identical protein binding (molecular function, GO:0042802)
- HPG27_401: enables, IPI with UniProtKB:B5Z6G7 PMID:20644138

protein binding (molecular function, GO:0005515)
- cagA (Cytotoxin-associated protein A): enables, IPI with UniProtKB:Q96QB1-4 (occurs in cell projection membrane) PMID:35963849; enables, IPI with UniProtKB:O43318 PMID:19820695; enables, IPI with UniProtKB:Q96QB1-2 (occurs in focal adhesion) PMID:35963849

sequence-specific DNA binding (molecular function, GO:0043565)
- HPG27_401: enables, IPI with RefSeq:NC_011333.1 PMID:16267295

transcription cis-regulatory region binding (molecular function, GO:0000976)
- HPG27_401: enables, IPI with RefSeq:NC_011333.1 PMID:24322295; enables, IPI with RefSeq:NC_011333.1 PMID:11466300; enables, IPI with RefSeq:NC_011333.1 PMID:11886560
- HPG27_1286: enables, IPI with RefSeq:NC_011333.1 PMID:16267295
